hypoblast
Danio rerio, Alliance of Genome Resources curated wild-type expression

The inner of the two layers of the blastoderm that forms during gastrulation and give rise to the definitive mesoderm and endoderm.

Identifier: ZFA:0000117
Synonyms: mesendoderm
Parent terms: is a anatomical entity; is a embryonic structure; part of germ ring
Child terms with annotated genes: axial hypoblast (131)
Aspect: zebrafish anatomy

Genes expressed here (114):
- msx1b (muscle segment homeobox 1b): (Gastrula:75%-epiboly, RNA in situ) PMID:16631154
- fbn3 (fibrillin 3): (Gastrula:90%-epiboly, RNA in situ) PMID:18816837
- her4.1 (hairy-related 4, tandem duplicate 1): (Gastrula:Bud, RNA in situ) PMID:10101116; (Gastrula:90%-epiboly, RNA in situ) PMID:10101116
- gclm (glutamate-cysteine ligase, modifier subunit): (Gastrula:Shield, RNA in situ)
- sst1.1 (somatostatin 1, tandem duplicate 1): (Segmentation:1-4 somites, RNA in situ) PMID:23906067; (Gastrula:Bud, RNA in situ) PMID:23906067
- aldh1a2 (aldehyde dehydrogenase 1 family, member A2): (Gastrula:Shield, RNA in situ) PMID:12050134; (Gastrula:90%-epiboly, RNA in situ) PMID:23937294; 1 more
- b4galt5 (beta-1,4-galactosyltransferase 5): (Gastrula:75%-epiboly, RNA in situ) PMID:16672343
- foxa2 (forkhead box A2): (Gastrula:90%-epiboly, RNA in situ) PMID:7687227; (Gastrula:90%-epiboly, RNA in situ) PMID:9007230; 5 more
- snai1a (snail family zinc finger 1a): (Gastrula:Germ-ring, RNA in situ) PMID:8306877
- snai1b (snail family zinc finger 1b): (Gastrula:Shield, RNA in situ) PMID:17965052
- lft1 (lefty1): (Gastrula:90%-epiboly, RNA in situ) PMID:29140249; (Gastrula:90%-epiboly, RNA in situ) PMID:10375514; 1 more
- cxcl12b (C-X-C motif chemokine ligand 12b): (Gastrula:75%-epiboly, RNA in situ) PMID:18579679; (Gastrula:75%-epiboly, RNA in situ) PMID:23079599; 1 more
- tbx16l (T-box transcription factor 16, like): (Gastrula:Bud, RNA in situ) PMID:9693141; (Gastrula:90%-epiboly, RNA in situ) PMID:9119115; 1 more
- cdh1 (cadherin 1, type 1, E-cadherin (epithelial)): (Gastrula:Shield, immunohistochemistry) PMID:15703282; (Gastrula:Shield, RNA in situ) PMID:15689372; 1 more
- hey1 (hes related family bHLH transcription factor with YRPW motif 1): (Gastrula:Shield, RNA in situ)
- id:ibd5105 (id:ibd5105): (Gastrula:Shield, RNA in situ)
- lfng (LFNG O-fucosylpeptide 3-beta-N-acetylglucosaminyltransferase): (Gastrula:Shield, RNA in situ) PMID:14518000
- cxcl12a (C-X-C motif chemokine ligand 12a): (Gastrula:75%-epiboly, RNA in situ) PMID:18579679
- dhrs9 (dehydrogenase/reductase 9): (Gastrula:Shield, RNA in situ) PMID:15967793
- gbx2 (gastrulation brain homeobox 2): (Gastrula:90%-epiboly, RNA in situ); (Gastrula:Bud, RNA in situ)
- cth1 (cysteine three histidine 1): (Gastrula:Shield, RNA in situ) PMID:10370129
- foxc1a (forkhead box C1a): (Gastrula:Shield, RNA in situ) PMID:29162723; (Gastrula:75%-epiboly, RNA in situ) PMID:29162723
- wnt8a (wingless-type MMTV integration site family, member 8a): (Gastrula:75%-epiboly, RNA in situ) PMID:28359809
- bmpr1aa (bone morphogenetic protein receptor type 1Aa): (Gastrula:75%-epiboly, RNA in situ) PMID:9834197
- sox17 (SRY-box transcription factor 17): (Gastrula:75%-epiboly, RNA in situ) PMID:22142964; (Gastrula:90%-epiboly, RNA in situ) PMID:10817762
- fzd8b (frizzled class receptor 8b): (Gastrula:Shield, RNA in situ) PMID:9753682; (Gastrula:Bud, RNA in situ) PMID:9753682
- ippk (inositol-pentakisphosphate 2-kinase): (Gastrula:Bud, RNA in situ) PMID:15992547; (Gastrula:Shield, RNA in situ) PMID:15992547
- etv6 (ETS variant transcription factor 6): (Gastrula:Shield, RNA in situ)
- drl (draculin): (Gastrula:75%-epiboly, RNA in situ) PMID:10433904; (Gastrula:90%-epiboly, RNA in situ) PMID:10433904
- si:ch211-279m15.1 (si:ch211-279m15.1): (Gastrula:Shield, RNA in situ)
- mespaa (mesoderm posterior aa): (Gastrula:75%-epiboly, RNA in situ) PMID:10725245; (Gastrula:Bud, RNA in situ) PMID:10725245
- tbx16 (T-box transcription factor 16): (Gastrula:90%-epiboly, RNA in situ) PMID:29140249; (Gastrula:75%-epiboly, RNA in situ) PMID:9569350; 1 more
- rbis (ribosomal biogenesis factor): (Gastrula:Shield, RNA in situ)
- atoh8 (atonal bHLH transcription factor 8): (Gastrula:90%-epiboly, RNA in situ) PMID:34120256
- tbxta (T-box transcription factor Ta): (Gastrula:90%-epiboly, immunohistochemistry) PMID:7687227; (Gastrula:90%-epiboly, immunohistochemistry) PMID:7905819; 12 more
- kif26ab (kinesin family member 26Ab): (Gastrula:Shield, RNA in situ)
- ism1 (isthmin 1): (Gastrula:Shield, RNA in situ) PMID:33367974; (Gastrula:Bud, RNA in situ) PMID:33367974
- rarab (retinoic acid receptor, alpha b): (Gastrula:75%-epiboly, RNA in situ) PMID:18929555
- epha7 (eph receptor A7): (Gastrula:Shield, RNA in situ) PMID:8806819; (Gastrula:75%-epiboly, RNA in situ) PMID:8806819
- pcdh8.1 (protocadherin 8, tandem duplication 1): (Gastrula:Shield, RNA in situ) PMID:9693142
- shhb (sonic hedgehog signaling molecule b): (Gastrula:Shield, RNA in situ) PMID:7583153
- fgf8a (fibroblast growth factor 8a): (Gastrula:Germ-ring, RNA in situ) PMID:9334274; (Gastrula:Shield, RNA in situ) PMID:9334274; 4 more
- aplnra (apelin receptor a): (Gastrula:Bud, RNA in situ) PMID:17085078; (Gastrula:Shield, RNA in situ) PMID:17085078; 4 more
- foxa3 (forkhead box A3): (Gastrula:Shield, RNA in situ) PMID:21172337; (Gastrula:Shield, immunohistochemistry) PMID:10375499
- lft2 (lefty2): (Gastrula:90%-epiboly, RNA in situ) PMID:10375514; (Gastrula:Shield, RNA in situ) PMID:10375514
- btg2 (BTG anti-proliferation factor 2): (Gastrula:Shield, RNA in situ)
- blf (bloody fingers): (Gastrula:75%-epiboly, RNA in situ) PMID:15890328
- dact2 (dishevelled binding antagonist of beta catenin 2): (Gastrula:90%-epiboly, RNA in situ) PMID:15765513; (Gastrula:Bud, RNA in situ) PMID:15765513; 2 more
- gata5 (GATA binding protein 5): (Gastrula:90%-epiboly, RNA in situ) PMID:10580005; (Gastrula:75%-epiboly, RNA in situ) PMID:10375499; 3 more
- lhx1a (LIM homeobox 1a): (Gastrula:Shield, RNA in situ) PMID:9264264
- nhsl1b (NHS-like 1b): (Gastrula:75%-epiboly, RNA in situ) PMID:40021913
- trim33 (tripartite motif containing 33): (Gastrula:Shield, RNA in situ)
- zic2a (zic family member 2 (odd-paired homolog, Drosophila), a): (Gastrula:Shield, RNA in situ) PMID:18248235; (Gastrula:90%-epiboly, RNA in situ) PMID:23937294
- zic2b (zic family member 2 (odd-paired homolog, Drosophila) b): (Gastrula:90%-epiboly, RNA in situ) PMID:23937294
- septin15 (septin 15): (Gastrula:Bud, RNA in situ)
- ndr2 (nodal-related 2): (Gastrula:Shield, RNA in situ) PMID:9698446; (Gastrula:75%-epiboly, RNA in situ) PMID:17157484; 2 more
- bmp4 (bone morphogenetic protein 4): (Gastrula:75%-epiboly, RNA in situ) PMID:9076679; (Gastrula:Shield, RNA in situ) PMID:27747403
- gsc (goosecoid): (Gastrula:Shield, RNA in situ) PMID:26110841; (Gastrula:Shield, RNA in situ) PMID:7600961; 9 more
- ctnnb1 (catenin beta 1): (Gastrula:Shield, RNA in situ); (Gastrula:Shield, immunohistochemistry) PMID:15703282
- mych (myelocytomatosis oncogene homolog): (Gastrula:Shield, RNA in situ) PMID:18446220
- ndr1 (nodal-related 1): (Gastrula:Germ-ring, RNA in situ) PMID:24823357; (Gastrula:Shield, RNA in situ) PMID:9698446
- six3b (SIX homeobox 3b): (Gastrula:Shield, RNA in situ) PMID:9655819
- msx3 (muscle segment homeobox 3): (Gastrula:75%-epiboly, RNA in situ) PMID:16631154
- zeb1b (zinc finger E-box binding homeobox 1b): (Gastrula:75%-epiboly, RNA in situ) PMID:23667256
- shha (sonic hedgehog signaling molecule a): (Gastrula:Bud, RNA in situ) PMID:8269519
- id:ibd5098 (id:ibd5098): (Gastrula:Shield, RNA in situ)
- wnt5b (wingless-type MMTV integration site family, member 5b): (Gastrula:Bud, RNA in situ) PMID:12676324
- lmo4la (LIM domain only 4-like a): (Gastrula:75%-epiboly, RNA in situ) PMID:14516683; (Gastrula:Bud, RNA in situ) PMID:14516683
- nkx2-5 (NK2 homeobox 5): (Gastrula:75%-epiboly, RNA in situ) PMID:9012502
- cdx1b (caudal type homeobox 1 b): (Gastrula:75%-epiboly, RNA in situ) PMID:18234726; (Gastrula:Shield, RNA in situ) PMID:18234726
- adcyap1a (adenylate cyclase activating polypeptide 1a): (Gastrula:Bud, RNA in situ) PMID:12483690
- her1 (hairy-related 1): (Gastrula:90%-epiboly, RNA in situ) PMID:8681788; (Gastrula:75%-epiboly, RNA in situ) PMID:8681788
- id:ibd2799 (id:ibd2799): (Gastrula:Shield, RNA in situ)
- her5 (hairy-related 5): (Gastrula:Shield, RNA in situ) PMID:10887160
- cyp26a1 (cytochrome P450 family 26 subfamily A member 1): (Gastrula:90%-epiboly, RNA in situ) PMID:18031199; (Gastrula:75%-epiboly, RNA in situ) PMID:18031199
- dact1 (dishevelled binding antagonist of beta catenin 1): (Gastrula:90%-epiboly, RNA in situ) PMID:15765513; (Gastrula:Shield, RNA in situ) PMID:15765513; 1 more
- irx3a (iroquois homeobox 3a): (Gastrula:Shield, RNA in situ)
- myod1 (myogenic differentiation 1): (Gastrula:Shield, RNA in situ) PMID:8565839
- id:ibd5149 (id:ibd5149): (Gastrula:Shield, RNA in situ)
- akap12b (A-kinase anchoring protein 12b): (Gastrula:Shield, RNA in situ)
- wwp2 (WW domain containing E3 ubiquitin protein ligase 2): (Gastrula:Shield, RNA in situ)
- ets1 (ETS proto-oncogene 1, transcription factor): (Gastrula:Shield, RNA in situ)
- apela (apelin receptor early endogenous ligand): (Gastrula:90%-epiboly, RNA in situ) PMID:24407481
- rarga (retinoic acid receptor gamma a): (Gastrula:75%-epiboly, RNA in situ) PMID:18929555
- nrarpa (NOTCH regulated ankyrin repeat protein a): (Gastrula:Shield, RNA in situ)
- lypd6 (LY6/PLAUR domain containing 6): (Gastrula:75%-epiboly, RNA in situ) PMID:23987510; (Gastrula:Germ-ring, RNA in situ) PMID:23987510; 3 more
- mixl1 (Mix paired-like homeobox): (Gastrula:Shield, RNA in situ) PMID:25665164
- zeb1a (zinc finger E-box binding homeobox 1a): (Gastrula:75%-epiboly, RNA in situ) PMID:23667256
- fosab (Fos proto-oncogene, AP-1 transcription factor subunit b): (Gastrula:75%-epiboly, RNA in situ) PMID:36077499
- id1 (inhibitor of DNA binding 1, HLH protein): (Gastrula:Shield, RNA in situ)
- id:ibd1172 (id:ibd1172): (Gastrula:Shield, RNA in situ)
- ephb3a (eph receptor B3a): (Gastrula:75%-epiboly, RNA in situ) PMID:8149909
- tcf7 (transcription factor 7): (Gastrula:Germ-ring, RNA in situ) PMID:15765502
- nort (notch-regulated transcript): (Gastrula:90%-epiboly, RNA in situ) PMID:17085079
- ctslb (cathepsin Lb): (Gastrula:Shield, RNA in situ) PMID:17965052; (Gastrula:Bud, RNA in situ) PMID:22057270; 1 more
- epha4a (eph receptor A4a): (Gastrula:Shield, RNA in situ) PMID:8149909
- gnav1 (guanine nucleotide binding protein (G protein) alpha v1): (Gastrula:Shield, RNA in situ) PMID:38727814
- fosb (FosB proto-oncogene, AP-1 transcription factor subunit): (Gastrula:75%-epiboly, RNA in situ) PMID:36077499
- dkk1b (dickkopf WNT signaling pathway inhibitor 1b): (Gastrula:Shield, RNA in situ) PMID:11044603; (Gastrula:Shield, RNA in situ) PMID:17322405
- mcc (MCC regulator of WNT signaling pathway): (Gastrula:Bud, RNA in situ) PMID:25183869; (Gastrula:Shield, RNA in situ) PMID:25183869
- klf17 (KLF transcription factor 17): (Gastrula:75%-epiboly, RNA in situ) PMID:16222715
- acvr1ba (activin A receptor type 1Ba): (Gastrula:75%-epiboly, RNA in situ) PMID:9012495
- evla (Enah/Vasp-like a): (Gastrula:Shield, RNA in situ)
- siah1 (siah E3 ubiquitin protein ligase 1): (Gastrula:Shield, RNA in situ)
- nkd1 (NKD inhibitor of WNT signaling pathway 1): (Gastrula:Shield, RNA in situ) PMID:17689523
- otx1 (orthodenticle homeobox 1): (Gastrula:Shield, RNA in situ) PMID:7893604
- cdh2 (cadherin 2, type 1, N-cadherin (neuronal)): (Gastrula:Shield, RNA in situ) PMID:17826762; (Gastrula:75%-epiboly, RNA in situ) PMID:28874564
- sox32 (SRY-box transcription factor 32): (Gastrula:75%-epiboly, RNA in situ) PMID:21396359; (Gastrula:75%-epiboly, RNA in situ) PMID:22142964; 1 more
- nacc1a (nucleus accumbens associated 1, BEN and BTB (POZ) domain containing a): (Gastrula:Shield, RNA in situ)
- tdgf1 (teratocarcinoma-derived growth factor 1): (Gastrula:75%-epiboly, RNA in situ) PMID:18234726
- foxl2a (forkhead box L2a): (Gastrula:Bud, RNA in situ) PMID:36341978
- aplnrb (apelin receptor b): (Gastrula:Shield, RNA in situ) PMID:24316148; (Gastrula:Shield, RNA in situ) PMID:17336906
- pkd2 (polycystic kidney disease 2): (Gastrula:75%-epiboly, RNA in situ) PMID:16216239
- osr1 (odd-skipped related transcription factor 1): (Gastrula:Shield, RNA in situ) PMID:18787069; (Gastrula:75%-epiboly, RNA in situ) PMID:18787069

Further genes annotated to more specific terms (108):
anxa11a, cbsb, pawr, ccne1, id3, asb11, rnpep, dusp6, grhl2b, pacsin2, stm, otx2b, apobec2a, sb:cb307, rrbp1a, nrp2b, tagln2, cbsa, ncor2, zgc:64051, pank1b, selenon, ppp1r37, pdia5, im:7159607,
hm13, ptpn2b, mybbp1a, prdm1a, fras1, septin9a, il17rd, ezrb, ell2, shisa2a, enc3, bhik, zgc:172136, xbp1, osgn1, lrp8, sb:cb461, fzd8a, im:7148949, dbx1a, frzb, surf4l, im:7151270, cmtm6, arl1,
pitx2, cd63, bambia, hyou1, si:dkey-27i16.2, fcho2, pprc1, esrp2, rdh8a, edem1, pcdh10b, im:7137180, ptch2, fgf17, stx3b, mtmr8, amotl2a, nr2f6b, slc25a24, rasl11a, slc17a9b, chrd, tram1, inhbaa, trip11,
smox, erlec1, capn2b, zbtb10, arfip2b, sack1fa, cdx4, noto, sbno2b, kdm7aa, elovl6, gadd45ga, lmo1, sidt2, lysmd3, hdlbpa, lratd1, atp1b3a, insig1, slc39a10, csrp1a, kita, pdlim1, quob, sec61a1b,
pald1a, adamts18, elapor1, nav2b, fgf24, copb2, sesn1, calr3b
